# Increased Circulating Alkaline Phosphatase Level MP:0002968

Organism: Mus musculus
Source: Enrichr library MGI Mammalian Phenotype Level 4 2024
Set type: genes associated with a phenotype
Resource: http://www.informatics.jax.org/

Genes (468):
6430548M08Rik, Aak1, ABCA17P, Abcb11, Abcb4, Abcd3, Abcg8, Abi3bp, Acbd5, Acox1, Adar, Adcy6, Adora2b, Afap1l2, Aff3, Agap1, Agl, Agpat1, Ahcyl1, Akap9, Aldh1a3, Alk, Alkbh8, Amacr, Anapc1,
Ank, Ankib1, Ano5, Antxr2, Aopep, Ap2a2, Ap3s1, Ap4e1, Ap4m1, Apoc4, Aqp1, Aqp3, Arhgef2, Arhgef4, ARMCX5-GPRASP2, Arr3, Arrb2, Arvcf, Asf1a, Asgr1, Aspa, Asxl1, Asxl2, Atg4b, Atp11c,
Atp6v1b2, Atp6v1h, Atp8b1, Atp8b2, B4galnt2, Baat, Bach2, Baz2b, Bbs4, Bbs5, Bcorl1, Bcs1l, Bdkrb1, Bnip2, Bpnt1, Brip1, Bscl2, Bzw2, C9orf72, Hpca, Cacna2d1, Camsap3, Cant1, Ccdc117, Ccdc50,
Ccnd2, Ccnt1, Cdc37, Cdc42, Cdca8, Cdh11, Cdkl4, Cdkn2aip, Cdkn3, Cecr2, Cep43, Chd7, Chd9, Chn1, Cibar1, Cidea, Clcn7, Clcnka, Cldn3, Clock, Clpp, Cmtm7, Cnih2, Cnn1, Cog6,
Col1a2, Col9a2, Coro1c, Cpe, Creb3l1, Crh, Csnk2a2, Ctdsp1, Cth, Ctsa, Cyb561, Cyb5d1, Cyp17a1, Cyp27a1, Cyp27b1, CYP2C23P, Cyp7a1, Daam2, DBIL5P, Dbn1, Dcun1d3, Degs1, Denr, Depdc5, Dgkk,
Dicer1, Dap3, Dlx3, Dmd, Dmp1, Dnajb11, Dnajc17, Dnm2, Dpp9, Drc7, Dtx3l, Dtx4, Dym, Dynll1, Edc3, Eif4g2, Elk4, Ell2, Elmod1, Elovl5, Elovl6, Enc1, Enkur, Entpd5, Eps15l1,
Eps8l2, Ewsr1, Fads1, Fam120a, Fam163a, Fam20c, Fbf1, Fbn2, Fbxl3, Fcgbp, Fech, Ferry3, Fgf14, Fgf23, Fhl1, Firrm, Fnbp1, Foxj3, Gad2, Galk2, Galnt18, Gas6, Gatad2b, Gbp7, Gbx1,
Gde1, Gemin4, Gimap6, Glmp, Glrx3, Glyctk, Gnb4, Gnptg, Golga3, Golph3, Gpld1, Gpr87, Gprc5c, Gria1, Gse1, Gsk3a, Gstm3, Hbs1l, Hcar1, Hdac10, Hdac4, Hdac7, Hdgfl2, Herc1, Hexb,
Hgsnat, Hook3, Hpn, Hpse2, Hsd17b1, Hsp90aa1, Ifi27, Ift88, Ipp, Irak2, Irf3, Irgm1, Itsn1, Jag1, Jak1, Jmjd4, Kcne1, Elk3, Kcnma1, Kctd1, Khdrbs3, Kif13b, Kif3c, Kiss1r, Klc3,
Klhl3, Lama4, Larp6, Lclat1, Lepr, Leprotl1, Lmna, Lmtk2, Loxl4, Lrba, Lrp1, Lrrc41, Lrrc8d, Lsm1, Lss, Lyplal1, Map3k7, Gck, Marco, Masp1, Mast3, Mfsd1, Mgrn1, Miga1, Mir122,
Mmaa, Mmd, Mmp13, Mocos, Mpg, Mprip, Mrpl3, Msi2, Mta3, Mtmr3, Mtss1, Mxd4, Mybbp1a, Mylip, Myo6, Mysm1, Naa10, Nacc2, Naga, Ncald, Ncam2, Nck1, Ncoa1, Nfe2l2, Nfkb1,
Nherf2, Nlk, Nmt2, Nog, Nop10, Npr3, Npy5r, Nr0b1, Nrn1l, Nsd3, Nt5e, Nucb2, Nxn, Ociad2, Ocstamp, Ostm1, Pax4, Pcsk9, Per2, Pgap4, Phc3, Phex, Phkb, Pik3c2a, Pip5k1c,
Pitpna, Pitpnc1, Pitx3, Pkig, Pkp4, Pla2g2e, Pla2g5, Pla2g7, Plekhf2, Pls3, Postn, Ppargc1a, Ppia, Ppp2r3a, Ppp2r5c, Prkab1, Prkcz, Ptp4a1, Ptpn23, Pttg1ip, Pxk, Pmp22, Pygm, Rab3gap1, Rab3gap2,
Rab3ip, Rab4b, Rab5c, Rac1, Rbms1, Rbmx, Rbpms, Rcn1, Rdx, Retreg3, Rfxank, Rit1, Rogdi, Rora, Rrad, Rsad2, Rspo1, Rxfp2, Satb2, Scg5, Sec14l1, Sema4d, Septin6, Sez6l, Sgms1,
Sgsh, Sgta, Sh3pxd2a, Shroom2, Sik1, Sik3, Ska2, Slc10a1, Slc12a1, Slc16a2, Slc20a2, Slc24a4, Slc25a4, Slc34a1, Slc39a5, Slc3a1, Slc44a3, Slc51b, Slc5a5, Slc8a3, Smarcal1, Smim8, Snx15, Sod2, Sorbs2,
Xdh, Sox17, Sox18, Sox4, Spice1, Spin1, Spryd3, Stimate, Stx16, Stx6, Stxbp5l, Syncrip, Syt17, Tafa4, Tanc2, Taok2, Tbx3, Me1, Tcf20, Tcf7, Tent4a, Tent5a, Tex261, Tgds, Thra,
Timm10b, Timm8a1, Tlk1, Tmem106b, Tmem127, Tmem129, Tmem131, Tmem218, Tmem237, Tmem248, Tmod1, Tnfaip1, Tnfrsf11b, Tnip1, Tnks, Top2a, Topors, Tox, Lcp1, Tpd52l1, Tpo, Tppp, Tram2, Trappc10, Trip13,
Trpc1, Trpm7, Tspoap1, Ttc28, Tuba1c, Uaca, Ube3c, Ubqln4, Uchl1, Uckl1, Uhrf2, Umod, Usp12, Usp20, Usp53, Utp4, Vax1, Vdr, Vps13c, Vsig4, Vti1a, Wac, Wars1, Wdr37, Wdr45,
Wdr47, Wsb2, Xrcc5, Ydjc, Yif1a, Ypel3, Zbtb20, Zfp280d, Zfp281, Zfp423, Zfp513, Zfp664, Zmym2, ZNF266, ZNF469, ZNF644, ZNF780A, Zzef1
